Organism: Homo sapiens
Source: ChEA3 tissue library, endocrine glands
Content: genes co-expressed with the factor in samples of this tissue

Co-expressed genes (300):
RP4-635A23.3, AP004289.2, AC006355.3, AC004945.1, UAP1L1, AP004290.1, RB1CC1, ZBTB40, RP11-46A10.8, FNIP1, ATP6V1C1, POU5F1P4, UBR5, AFF4, TAS2R10, HMGB1P7, SNAPC1, PRDX3P3, AC007279.2, NPM1P26, RP11-474L11.5, RP11-119H12.4, KLHL24, TCF24, LATS2,
LPP, RP11-205A8.3, DCDC2C, APOBEC4, AP000350.6, RP11-397P13.6, RP11-45M22.4, TEX10, IMMP1LP3, TRPM7, ZFYVE26, PSMA2P1, MICU1, RP11-144O23.8, KLRC3, WASHC4, RP11-811O14.1, GLMP, SFR1P2, TNKS2, RP11-592P9.3, AP5Z1, CREBRF, ZC3H11A, CHM,
WDR26, RP11-248C1.4, AC008074.5, ABL2, UBR4, RP11-375N9.2, RC3H2, POU2F1, DPRXP3, RP11-640N20.6, ZNF207, RP11-201O14.1, RP11-456P18.2, RP3-522J7.5, DIP2B, HNRNPC, CCDC169-SOHLH2, C8orf88, ATP13A3, ST13P21, WASHC5, RP11-536L3.4, WASHC2A, RIMOC1, TSC1,
XRN1, PIP5K1A, TATDN1P1, RP1-37M3.8, WASHC2C, RP3-521E19.3, OR2L13, SLC23A1, AP004289.1, RPL12P24, OGFOD1P1, FBXO28, CYCSP2, RP11-365D23.2, CYP2T3P, KB-1517D11.2, SLC43A1, NOC3L, TAF2, RP11-430G17.1, POU1F1, RP11-123N4.4, RP11-361M10.3, MBNL2, ZBED6,
TEAD1, RP11-393I2.2, ZMYND19P1, RP11-1281K21.1, TRHR, CALHM4, OR10V2P, RP11-267N12.2, RP11-192M23.1, CTB-179I1.3, TMPRSS15, ADNP2, SRP72P2, ZNF292, ATP8A2P2, POU5F1P3, RP1-232L22__A.1, SEPTIN14P12, RP1-186E20.1, IQCJ, RP11-392O18.2, DDX6, ALOXE3, RP11-224O19.4, RP11-18B3.3,
RP11-345I18.4, NFAT5, OSTM1, CTSA, SLC12A6, LZTFL1, REC114, TAS2R7, RP11-417N10.3, AC079112.1, SLFN12, EPG5, RC3H1, CHRM4, TMBIM6, HEXB, CTB-161M19.1, MAP3K19, TAS2R9, RGPD1, RP11-1072C15.1, ERCC6L2, ASH1L, AMOTL2, FLCN,
TRIM60P19, CTNS, JMJD1C, HELZ, CDC42P5, SNX8, FERP1, RP11-686D22.3, GAD2, TNFRSF10D, OR7E100P, TOR1AIP2, GNPDA1, TRAPPC8, SAMD8, RP11-686D22.7, IGF2R, CNTF, RP11-737O24.3, MTND4P15, GATAD2B, DLX2, BTF3P6, UBXN7, RP11-46A10.6,
CHD2, KIDINS220, OR2L2, RP11-1006G14.5, CACUL1, LHX4, GEM, TP53INP1, KDM5B, UHMK1, RAB5CP2, RP11-157K17.5, ELK1, CIAO2AP2, AC018442.1, MYSM1, PUM1, CELA1, ASS1P2, HRH1, CBX3P5, AMDHD2, MARK2P8, SPATA25, GTF2H1,
NEMP1, OR7E19P, UTP20, RPL36AP48, ATG14, PCNPP5, CLTC, AC068491.3, RP11-544O24.2, AC007919.18, RP11-328C8.2, POU4F3, ZFPM2, TET2, AKAP8P1, CLCA3P, RP11-35N6.6, PPRC1, ETNK1, CBX5P1, RAB3GAP2, CCNT2, RP11-697E2.7, MIPEPP1, LAMP1,
MXD1, RP11-767N6.2, RLF, ERBIN, ZNF322P1, ATP6V1B2, RP11-11M20.2, ASXL2, AC006539.3, MRPS31P2, NDUFB9P1, SIRT1, RP11-101O6.2, KISS1, VPS41, RP11-349G13.3, LY96, SUMO2P14, TMEM192, CLDN24, RP11-564C24.1, GPR79P, RP11-297K7.1, KHDC4, ATP6V0D1,
USP32, SWT1, OR2L5, TEX13D, PLD6, KCNS2, PEA15, AC009303.3, TRPC6P1, DVL2, RP11-463D19.2, RP1-232L22__B.1, MTCO3P35, SLC25A39P1, HMGB1P23, SNX16, OVGP1, VPS13B, NUTM2E, UBE2W, ZSWIM8, SYDE2, CCNT1, CEP162, LRPPRC,
FKBP15, TET3, ZNF654, ATF7IP, RBM19, RNF152P1, FOXN2, HSPE1P22, PHF20L1, FREY1, GCNT7, MTCYBP3, RP11-529H22.1, RP4-791C19.1, OR4F14P, VPS26C, CEACAM16, CYCSP40, RP11-3B12.4, POLR2CP1, HMGB1P14, KYAT1, SBNO1, RP11-383J24.2, RP11-674I16.2

Transcription factor: SEBOX (SEBOX homeobox)
